Organism: Xenopus tropicalis
Source: Alliance of Genome Resources disease annotations
Evidence codes: IEA electronic annotation

Associated genes (1):
- cnp (2',3'-cyclic nucleotide 3' phosphodiesterase): implicated via orthology, IEA based on CNP (Hsa)

Disease: hypomyelinating leukodystrophy 20
A hypomyelinating leukodystrophy characterized by progressive loss of developmental milestones starting at about 12 to 16 months of age after normal early development that has material basis in homozygous or compound heterozygous mutation in CNP on chromosome 17q21.2.
Identifier: DOID:0112153
Synonyms: CNP-RELATED CONDITION; HLD20
Parent terms: is a autosomal recessive disease; is a hypomyelinating leukodystrophy
